Organism: Saccharomyces cerevisiae S288C
Source: Saccharomyces Genome Database phenotype annotations

Genes whose perturbation gives this phenotype (1):
- SIT4 (type 2A-related serine/threonine-protein phosphatase SIT4): conditional, classical genetics, permissive temperature (25°C) PMID:18357452

Phenotype: chemical compound accumulation: increased (cystathionine)
Parent terms: is a chemical compound accumulation: increased
